mRNA (cytidine-5-)-methyltransferase activity (GO:0062152)
Homo sapiens, miEAA, GO Annotations indirect mature

microRNAs (8):
- hsa-miR-125b-5p
- hsa-miR-21-5p
- hsa-miR-193b-3p
- hsa-miR-1260b
- hsa-miR-16-5p
- hsa-miR-124-3p
- hsa-miR-149-5p
- hsa-let-7b-5p
